Gene set: TRIFLUOPERAZINE
Species: Homo sapiens
Database: Harmonizome dataset DGIdb Drug Targets 2026
Description: A member of the class of phenothiazines that is phenothiazine having a trifluoromethyl subsitituent at the 2-position and a 3-(4-methylpiperazin-1-yl)propyl group at the N-10 position. (Chemical Entities of Biological Interest Ontology, CHEBI_45951)
Link: https://dgidb.org/results?searchType=drug&searchTerms=TRIFLUOPERAZINE
Set type: drug
Association: protein-drug associations by data aggregation and curation
Measurement: association by data aggregation

Genes (26):
CALY SNAP91 EPM2A KCNE1 AKT1 ADRA1A DRD2 THPO DRD4 RAD52 RGS4 HTR2C DRD1 CBX1 MAPK1 HRH1 GLP1R USP1 HTR2A ATXN2 TP53 CYP2C19 CYP1A2 CYP2D6 EHMT2
CYP3A4
